Organism: Mus musculus
Source: miEAA, NPInter mature

microRNAs (2):
- mmu-miR-743b-3p
- mmu-miR-9-3p

microRNA set: Pak4
